Organism: Mus musculus
Source: miEAA, miRBase Seed family mature

microRNAs (1):
mmu-miR-3084-3p

microRNA set: UCUGCCA
